Organism: Homo sapiens
Source: Enrichr library Orphanet Augmented 2021
Set type: genes associated with a disease
Resource: http://www.orphadata.org/

Genes (102):
- KHSRP (KH-type splicing regulatory protein)
- KPNB1 (karyopherin subunit beta 1)
- MCM4 (minichromosome maintenance complex component 4)
- SAE1 (SUMO1 activating enzyme subunit 1)
- TMEM97 (transmembrane protein 97)
- POLR1A (RNA polymerase I subunit A)
- NME1 (NME/NM23 nucleoside diphosphate kinase 1)
- RAN (RAN, member RAS oncogene family)
- IPO9 (importin 9)
- IPO5 (importin 5)
- TXNL4A (thioredoxin like 4A)
- XPO5 (exportin 5)
- YBX1 (Y-box binding protein 1)
- ABCF2 (ATP binding cassette subfamily F member 2)
- C1QBP (complement C1q binding protein)
- PAICS (phosphoribosylaminoimidazole carboxylase and phosphoribosylaminoimidazolesuccinocarboxamide synthase)
- MCM10 (minichromosome maintenance 10 replication initiation factor)
- CBX2 (chromobox 2)
- TUBB (tubulin beta class I)
- PUS7 (pseudouridine synthase 7)
- TEDC2 (tubulin epsilon and delta complex 2)
- SUPT16H (SPT16 homolog, facilitates chromatin remodeling subunit)
- PDAP1 (PDGFA associated protein 1)
- BOP1 (BOP1 ribosomal biogenesis factor)
- IARS1 (isoleucyl-tRNA synthetase 1)
- NME2 (NME/NM23 nucleoside diphosphate kinase 2)
- THOP1 (thimet oligopeptidase 1)
- RPL7L1 (ribosomal protein L7 like 1)
- MRPL3 (mitochondrial ribosomal protein L3)
- MRPS16 (mitochondrial ribosomal protein S16)
- UBE2S (ubiquitin conjugating enzyme E2 S)
- DNAAF5 (dynein axonemal assembly factor 5)
- PA2G4 (proliferation-associated 2G4)
- GART (phosphoribosylglycinamide formyltransferase, phosphoribosylglycinamide synthetase, phosphoribosylaminoimidazole synthetase)
- LMNB2 (lamin B2)
- TCOF1 (treacle ribosome biogenesis factor 1)
- MRTO4 (MRT4 homolog, ribosome maturation factor)
- TRAP1 (TNF receptor associated protein 1)
- HSP90AB1 (heat shock protein 90 alpha family class B member 1)
- CDT1 (chromatin licensing and DNA replication factor 1)
- NOP14 (NOP14 nucleolar protein)
- CCT3 (chaperonin containing TCP1 subunit 3)
- TOMM40 (translocase of outer mitochondrial membrane 40)
- COA7 (cytochrome c oxidase assembly factor 7)
- AUNIP (aurora kinase A and ninein interacting protein)
- FOXK2 (forkhead box K2)
- TICRR (TOPBP1 interacting checkpoint and replication regulator)
- DTYMK (deoxythymidylate kinase)
- EBNA1BP2 (EBNA1 binding protein 2)
- UHRF1 (ubiquitin like with PHD and ring finger domains 1)
- ILF3 (interleukin enhancer binding factor 3)
- URB1 (URB1 ribosome biogenesis factor)
- YARS1 (tyrosyl-tRNA synthetase 1)
- SF3B3 (splicing factor 3b subunit 3)
- CDC25A (cell division cycle 25A)
- NAT10 (N-acetyltransferase 10)
- RUVBL2 (RuvB like AAA ATPase 2)
- MIEF1 (mitochondrial elongation factor 1)
- GTPBP4 (GTP binding protein 4)
- CHAF1A (chromatin assembly factor 1 subunit A)
- LARP1 (La ribonucleoprotein 1, translational regulator)
- GEMIN5 (gem nuclear organelle associated protein 5)
- NLE1 (notchless homolog 1)
- SET (SET nuclear proto-oncogene)
- PPM1G (protein phosphatase, Mg2+/Mn2+ dependent 1G)
- TIMM50 (translocase of inner mitochondrial membrane 50)
- URB2 (URB2 ribosome biogenesis homolog)
- NOP56 (NOP56 ribonucleoprotein)
- NUP93 (nucleoporin 93)
- PPIA (peptidylprolyl isomerase A)
- EXOSC2 (exosome component 2)
- DHFR (dihydrofolate reductase)
- HNRNPAB (heterogeneous nuclear ribonucleoprotein A/B)
- RANGAP1 (Ran GTPase activating protein 1)
- DHX30 (DExH-box helicase 30)
- SERBP1 (SERPINE1 mRNA binding protein 1)
- CENPO (centromere protein O)
- BMS1 (BMS1 ribosome biogenesis factor)
- PFAS (phosphoribosylformylglycinamidine synthase)
- GINS1 (GINS complex subunit 1)
- SNRPD1 (small nuclear ribonucleoprotein D1 polypeptide)
- PGAM5 (PGAM family member 5, mitochondrial serine/threonine protein phosphatase)
- WDR12 (WD repeat domain 12)
- RANBP1 (RAN binding protein 1)
- ALYREF (Aly/REF export factor)
- UCK2 (uridine-cytidine kinase 2)
- PDCD11 (programmed cell death 11)
- DHX33 (DEAH-box helicase 33)
- TONSL (tonsoku like, DNA repair protein)
- EIF3B (eukaryotic translation initiation factor 3 subunit B)
- RRP1B (ribosomal RNA processing 1B)
- LETM1 (leucine zipper and EF-hand containing transmembrane protein 1)
- GINS2 (GINS complex subunit 2)
- TSR1 (TSR1 ribosome maturation factor)
- EARS2 (glutamyl-tRNA synthetase 2, mitochondrial)
- EFTUD2 (elongation factor Tu GTP binding domain containing 2)
- SSRP1 (structure specific recognition protein 1)
- TIMM44 (translocase of inner mitochondrial membrane 44)
- NOC2L (NOC2 like nucleolar associated transcriptional repressor)
- KNOP1 (lysine rich nucleolar protein 1)
- GPATCH4 (G-patch domain containing 4 (gene/pseudogene))
- CDCA5 (cell division cycle associated 5)

Set: Burn-McKeown syndrome ORPHA:1200
